# autosomal dominant nonsyndromic deafness 25

Organism: Homo sapiens
Source: Rat Genome Database disease ontology annotations
Evidence codes: EXP inferred from experiment; IAGP association of genotype and phenotype; ISS sequence or structural similarity

An autosomal dominant nonsyndromic deafness that is characterized by postlingual onset in the second-sixth decade of life with high frequency progressive hearing loss and has material basis in mutation in the SLC17A8 gene on chromosome 12q23.

Genes annotated directly (2):
- SLC17A8 (solute carrier family 17 member 8): EXP from CTD; IAGP from ClinVar; IAGP from OMIM; 5 more
- TRPV4 (transient receptor potential cation channel subfamily V member 4): ISS from MouseDO

Identifier: DOID:0110555
Synonyms: autosomal dominant deafness 25; AUTOSOMAL DOMINANT NONSYNDROMIC HEARING LOSS 25; DFNA25; SLC17A8-RELATED CONDITION
Parent terms: is a autosomal dominant nonsyndromic deafness
